Transcription factor: ARID4B (AT-rich interaction domain 4B) (part 3 of 3)
Species: Homo sapiens
Database: TFLink, small- and large-scale evidence

Targets, continued:
RELB RELCH RELL1 RELN RELT REPIN1 REPS1 RER1 RERE RERG RESF1 RESP18 RETREG2 RETSAT REV1 REV3L REX1BD REXO1 REXO2 REXO4 REXO5 RFC1 RFC2 RFC3 RFC4
RFC5 RFESD RFFL RFK RFLNA RFNG RFPL2 RFT1 RFWD3 RFX1 RFX2 RFX3 RFX5 RFX7 RFXANK RGCC RGL2 RGMB RGP1 RGPD8 RGR RGS10 RGS11 RGS12 RGS14
RGS3 RGS4 RGS5 RGS9 RHBDD2 RHBDD3 RHBDF1 RHBDF2 RHBG RHCE RHEB RHEBL1 RHEX RHNO1 RHOA RHOB RHOBTB2 RHOBTB3 RHOC RHOD RHOF RHOG RHOJ RHOQ RHOT2
RIBC1 RIBC2 RIC1 RIC8A RIDA RIF1 RIGI RILP RILPL1 RIMKLA RIMOC1 RIN1 RING1 RINL RINT1 RIOK1 RIOK2 RIOK3 RIOX1 RIOX2 RIPK1 RIPK2 RIPK4 RIT1 RITA1
RLF RLIG1 RLIM RMC1 RMDN1 RMDN2 RMDN3 RMI1 RMI2 RMND1 RMND5A RMND5B RNASE11 RNASE4 RNASEH1 RNASEH2A RNASEH2C RNASEK RNASEK-C17orf49 RNASET2 RND1 RND2 RND3 RNF10 RNF103
RNF11 RNF111 RNF113A RNF114 RNF115 RNF121 RNF123 RNF126 RNF128 RNF13 RNF130 RNF138 RNF139 RNF14 RNF141 RNF144B RNF145 RNF146 RNF149 RNF166 RNF167 RNF168 RNF169 RNF181 RNF183
RNF185 RNF186 RNF19A RNF19B RNF20 RNF207 RNF208 RNF214 RNF215 RNF216 RNF220 RNF24 RNF25 RNF31 RNF34 RNF38 RNF39 RNF4 RNF40 RNF44 RNF6 RNFT2 RNGTT RNH1 RNMT
RNPC3 RNPEP RNPEPL1 RNPS1 RO60 ROBO1 ROCK2 ROGDI ROMO1 ROPN1L ROR1 RORA RORC RP2 RP9 RPA2 RPA3 RPAIN RPAP1 RPAP2 RPAP3 RPE RPF2 RPGR RPGRIP1
RPGRIP1L RPH3A RPH3AL RPIA RPL10 RPL10A RPL11 RPL12 RPL13A RPL14 RPL15 RPL17 RPL17-C18orf32 RPL18 RPL18A RPL19 RPL21 RPL22 RPL22L1 RPL23 RPL23A RPL24 RPL26 RPL26L1 RPL27
RPL27A RPL28 RPL29 RPL3 RPL30 RPL31 RPL32 RPL34 RPL35 RPL35A RPL36 RPL36A RPL36A-HNRNPH2 RPL36AL RPL37 RPL37A RPL38 RPL39 RPL4 RPL41 RPL5 RPL6 RPL7 RPL7A RPL7L1
RPL8 RPLP1 RPLP2 RPN1 RPN2 RPP14 RPP25L RPP30 RPP38 RPP40 RPRD1A RPRD1B RPS10 RPS10-NUDT3 RPS13 RPS14 RPS15 RPS15A RPS16 RPS17 RPS18 RPS19 RPS19BP1 RPS2 RPS20
RPS21 RPS23 RPS24 RPS25 RPS26 RPS27 RPS27A RPS27L RPS28 RPS29 RPS3 RPS3A RPS4X RPS4Y1 RPS5 RPS6 RPS6KA1 RPS6KA3 RPS6KA5 RPS6KB1 RPS6KB2 RPS6KC1 RPS6KL1 RPS7 RPS8
RPS9 RPSA RPTOR RPUSD1 RPUSD2 RPUSD3 RPUSD4 RRAGA RRAGB RRAGC RRAS RRAS2 RRBP1 RREB1 RRM1 RRM2 RRM2B RRN3 RRP1 RRP12 RRP15 RRP1B RRP36 RRP7A RRP8
RRP9 RRS1 RSAD1 RSBN1 RSBN1L RSF1 RSL1D1 RSL24D1 RSPH1 RSPH14 RSPH3 RSPH4A RSPRY1 RSRC1 RSRC2 RSRP1 RSU1 RTCA RTEL1 RTEL1-TNFRSF6B RTF1 RTF2 RTKN RTKN2 RTL10
RTN2 RTN4 RTN4IP1 RTN4RL2 RTTN RUBCN RUFY3 RUFY4 RUMY1 RUMY2 RUMY4 RUNDC1 RUNDC3A RUNDC3B RUNX1 RUSC1 RUSF1 RUVBL1 RUVBL2 RWDD1 RWDD2A RWDD2B RWDD3 RWDD4 RXFP3
RXFP4 RXRB RXYLT1 RYK S100A1 S100A10 S100A11 S100A13 S100A16 S100A2 S100P S100PBP S1PR4 SAA4 SAAL1 SAC3D1 SACK1D SACK1G SACK1H SACM1L SACS SAE1 SAFB SAFB2 SAGE1
SAMD10 SAMD11 SAMD15 SAMD3 SAMD4A SAMD4B SAMM50 SANBR SAP18 SAP30 SAP30BP SAP30L SAPCD1 SAPCD2 SAR1B SARAF SARDH SARM1 SARS2 SART1 SART3 SASH1 SASS6 SAT1 SAT2
SATB2 SAV1 SAXO1 SAXO4 SAXO6 SAYSD1 SBDS SBF1 SBNO2 SC5D SCAF1 SCAF11 SCAF8 SCAI SCAMP1 SCAMP3 SCAMP4 SCAMP5 SCAND3 SCAP SCAPER SCARB1 SCD SCFD1 SCFD2
SCG2 SCG3 SCGB1C2 SCGN SCLT1 SCLY SCML1 SCML2 SCN2A SCN4B SCNM1 SCNN1A SCNN1D SCNN1G SCO1 SCO2 SCOC SCP2 SCPEP1 SCRIB SCRN1 SCRN2 SCRN3 SCRT1 SCUBE1
SCYL1 SCYL2 SDAD1 SDC1 SDC2 SDC4 SDCBP SDCBP2 SDE2 SDF2 SDF2L1 SDF4 SDHAF1 SDHAF2 SDHAF3 SDHAF4 SDHB SDHC SDHD SDK1 SDK2 SDR39U1 SDSL SEC11A SEC11C
SEC13 SEC14L1 SEC14L5 SEC16A SEC16B SEC22A SEC22B SEC22C SEC23A SEC23IP SEC24A SEC24B SEC24C SEC31A SEC61A1 SEC61A2 SEC61B SEC61G SEC62 SEC63 SECISBP2 SECISBP2L SECTM1 SEH1L SEL1L
SEL1L2 SEL1L3 SELENBP1 SELENOF SELENOH SELENOI SELENOK SELENOM SELENOO SELENOP SELENOS SELENOT SELENOV SELENOW SELL SEM1 SEMA3B SEMA3D SEMA3F SEMA3G SEMA4B SEMA4C SEMA4G SEMA6A SEMA6C
SEMA7A SENP1 SENP2 SENP3 SENP5 SENP6 SENP7 SEPHS1 SEPSECS SEPTIN1 SEPTIN10 SEPTIN11 SEPTIN2 SEPTIN5 SEPTIN8 SEPTIN9 SERAC1 SERF2 SERGEF SERINC1 SERINC3 SERINC4 SERINC5 SERP1 SERPINA1
SERPINA10 SERPINA11 SERPINA5 SERPINA6 SERPINA7 SERPINB1 SERPINB10 SERPINB6 SERPINB9 SERPINE1 SERPINF1 SERPINF2 SERPINH1 SERPINI1 SERTAD1 SERTAD2 SERTAD3 SESN1 SESN2 SET SETBP1 SETD1A SETD1B SETD2 SETD3
SETD4 SETD5 SETD6 SETD9 SETDB1 SETDB2 SETMAR SETX SEZ6 SF1 SF3A1 SF3A2 SF3A3 SF3B1 SF3B2 SF3B3 SF3B4 SF3B5 SF3B6 SFI1 SFN SFPQ SFR1 SFRP4 SFSWAP
SFT2D1 SFT2D2 SFT2D3 SFXN1 SFXN2 SFXN3 SFXN4 SFXN5 SGCE SGF29 SGK1 SGK2 SGK3 SGMS1 SGMS2 SGO1 SGO2 SGPL1 SGSH SGSM2 SGTA SH2B1 SH2B2 SH2B3 SH2D3C
SH2D5 SH2D6 SH2D7 SH3BGRL3 SH3BP1 SH3BP2 SH3BP4 SH3BP5 SH3BP5L SH3D19 SH3GL1 SH3GLB1 SH3GLB2 SH3KBP1 SH3PXD2A SH3PXD2B SH3RF1 SH3RF2 SH3TC1 SH3TC2 SH3YL1 SHANK2 SHARPIN SHB SHBG
SHC1 SHC2 SHCBP1 SHFL SHISA5 SHKBP1 SHLD2 SHLD3 SHMT1 SHOC2 SHPK SHQ1 SHROOM1 SHTN1 SIAH1 SIAH2 SIDT2 SIGIRR SIGMAR1 SIK2 SIK3 SIKE1 SIL1 SIMC1 SINHCAF
SIPA1 SIPA1L1 SIPA1L3 SIRAL1 SIRAL2 SIRPA SIRT1 SIRT2 SIRT3 SIRT4 SIRT6 SIRT7 SIT1 SIVA1 SIX1 SIX4 SIX5 SKA1 SKA2 SKA3 SKAP2 SKI SKIC2 SKIC3 SKIC8
SKIDA1 SKP1 SKP2 SLAIN2 SLBP SLC10A3 SLC11A2 SLC12A1 SLC12A2 SLC12A4 SLC12A6 SLC12A9 SLC13A3 SLC13A5 SLC15A4 SLC16A1 SLC16A13 SLC16A3 SLC16A4 SLC16A5 SLC16A6 SLC17A2 SLC17A5 SLC17A6 SLC17A9
SLC18B1 SLC19A1 SLC19A2 SLC1A4 SLC1A5 SLC20A1 SLC22A11 SLC22A23 SLC22A31 SLC22A4 SLC22A5 SLC22A9 SLC23A1 SLC23A2 SLC24A1 SLC25A1 SLC25A10 SLC25A11 SLC25A12 SLC25A13 SLC25A14 SLC25A15 SLC25A16 SLC25A17 SLC25A19
SLC25A20 SLC25A22 SLC25A23 SLC25A25 SLC25A26 SLC25A28 SLC25A29 SLC25A3 SLC25A30 SLC25A32 SLC25A33 SLC25A34 SLC25A35 SLC25A36 SLC25A37 SLC25A38 SLC25A39 SLC25A4 SLC25A40 SLC25A42 SLC25A44 SLC25A45 SLC25A46 SLC25A5 SLC25A51
SLC26A1 SLC26A11 SLC26A2 SLC27A1 SLC27A2 SLC27A4 SLC27A5 SLC28A1 SLC29A1 SLC29A3 SLC2A1 SLC2A11 SLC2A13 SLC2A2 SLC2A3 SLC2A4 SLC2A4RG SLC2A8 SLC2A9 SLC30A1 SLC30A10 SLC30A5 SLC30A6 SLC30A7 SLC30A9
SLC31A1 SLC31A2 SLC33A1 SLC33A2 SLC34A1 SLC34A2 SLC34A3 SLC35A1 SLC35A2 SLC35A3 SLC35A4 SLC35A5 SLC35B1 SLC35B3 SLC35B4 SLC35C1 SLC35D1 SLC35D2 SLC35D4 SLC35E1 SLC35E2A SLC35E2B SLC35E3 SLC35F2 SLC35F5
SLC35F6 SLC35G1 SLC35H1 SLC36A1 SLC36A3 SLC37A2 SLC37A3 SLC38A1 SLC38A10 SLC38A12 SLC38A2 SLC38A3 SLC38A6 SLC38A7 SLC38A9 SLC39A1 SLC39A10 SLC39A11 SLC39A13 SLC39A14 SLC39A3 SLC39A4 SLC39A7 SLC39A8 SLC39A9
SLC3A2 SLC40A1 SLC41A3 SLC43A1 SLC43A2 SLC44A1 SLC44A2 SLC44A3 SLC44A4 SLC45A4 SLC46A1 SLC47A2 SLC48A1 SLC49A4 SLC4A11 SLC4A1AP SLC4A2 SLC4A7 SLC4A8 SLC50A1 SLC51A SLC51B SLC52A2 SLC5A2 SLC5A3
SLC5A6 SLC60A1 SLC60A2 SLC61A1 SLC66A1 SLC66A2 SLC66A3 SLC67A1 SLC67A2 SLC68A1 SLC6A11 SLC6A12 SLC6A13 SLC6A6 SLC6A8 SLC6A9 SLC71A1 SLC71A2 SLC71A3P SLC75A1 SLC7A1 SLC7A11 SLC7A5 SLC7A6 SLC7A6OS
SLC7A7 SLC8A2 SLC8B1 SLC9A1 SLC9A5 SLC9A6 SLC9A7 SLC9A8 SLC9B1 SLC9D1 SLCO2A1 SLCO2B1 SLCO4A1 SLF1 SLF2 SLFN5 SLIRP SLK SLMAP SLTM SLU7 SLX4 SLX4IP SLX9 SMAD2
SMAD3 SMAD4 SMAD5 SMAD6 SMAD7 SMAGP SMAP1 SMAP2 SMARCA2 SMARCA4 SMARCAD1 SMARCAL1 SMARCC1 SMARCC2 SMARCD1 SMARCD2 SMC1A SMC1B SMC2 SMC3 SMC4 SMC5 SMC6 SMCHD1 SMCO4
SMCR8 SMDT1 SMG5 SMG6 SMG7 SMG8 SMIM1 SMIM10L2A SMIM10L2B SMIM12 SMIM13 SMIM14 SMIM15 SMIM24 SMIM26 SMIM29 SMIM5 SMIM7 SMIM8 SMLR1 SMOC1 SMOX SMPD1 SMPD2 SMPD3
SMPD4 SMS SMTN SMU1 SMUG1 SMURF1 SMURF2 SMYD4 SMYD5 SNAI1 SNAI2 SNAI3 SNAP23 SNAP29 SNAP47 SNAPC1 SNAPC3 SNAPC4 SNAPC5 SNAPIN SND1 SNED1 SNF8 SNIP1 SNRNP200
SNRNP25 SNRNP27 SNRNP40 SNRNP48 SNRNP70 SNRPA SNRPA1 SNRPB SNRPB2 SNRPC SNRPD1 SNRPD2 SNRPD3 SNRPE SNRPF SNRPG SNRPN SNTG1 SNU13 SNUPN SNURF SNW1 SNX1 SNX10 SNX11
SNX12 SNX13 SNX14 SNX15 SNX16 SNX17 SNX18 SNX25 SNX27 SNX29 SNX3 SNX30 SNX31 SNX4 SNX5 SNX7 SNX8 SNX9 SOAT1 SOBP SOCS1 SOCS2 SOCS3 SOCS4 SOCS5
SOCS6 SOCS7 SOD1 SOD2 SON SORBS1 SORBS2 SORBS3 SORL1 SORT1 SOS1 SOS2 SOWAHC SOX12 SOX13 SOX18 SOX5 SOX6 SOX7 SOX9 SP100 SP110 SP140L SP2 SP3
SP4 SP6 SP7 SP9 SPACA5 SPACA6 SPACA9 SPAG1 SPAG16 SPAG4 SPAG5 SPAG7 SPAG8 SPART SPAST SPATA1 SPATA13 SPATA17 SPATA2 SPATA20 SPATA24 SPATA2L SPATA33 SPATA4 SPATA6
SPATA6L SPATA7 SPATS2 SPATS2L SPC24 SPC25 SPCS1 SPCS2 SPCS3 SPDL1 SPECC1 SPECC1L SPEF1 SPEF2 SPEG SPEN SPG11 SPG21 SPG7 SPHK1 SPHK2 SPICE1 SPIDR SPIN1 SPIN2B
SPIN3 SPINK4 SPINT2 SPIRE2 SPMIP4 SPMIP6 SPNS1 SPOCD1 SPOCK2 SPON2 SPOP SPOPL SPOUT1 SPP1 SPPL2A SPPL2B SPPL3 SPRED1 SPRED2 SPRING SPRY1 SPRY2 SPRY4 SPRYD3 SPRYD4
SPRYD7 SPSB2 SPSB3 SPTAN1 SPTB SPTBN1 SPTBN4 SPTLC1 SPTLC2 SPTY2D1 SQLE SQOR SQSTM1 SRA1 SRARP SRBD1 SRC SRCAP SRCIN1 SRD5A1 SREBF1 SREBF2 SREK1 SREK1IP1 SRF
SRFBP1 SRGAP1 SRGAP2 SRGAP2B SRGAP2C SRGAP3 SRM SRP14 SRP19 SRP54 SRP68 SRP72 SRP9 SRPK1 SRPK2 SRPRA SRR SRRD SRRM1 SRRM2 SRRM3 SRRM5 SRRT SRSF1 SRSF10
SRSF11 SRSF2 SRSF3 SRSF4 SRSF5 SRSF6 SRSF7 SRSF8 SRSF9 SRXN1 SS18L1 SS18L2 SSB SSBP1 SSBP3 SSBP4 SSC4D SSH1 SSH2 SSNA1 SSR1 SSR2 SSR3 SSR4 SSRP1
SSTR5 SSU72 SSUH2 SSX2IP ST13 ST3GAL1 ST3GAL2 ST3GAL3 ST3GAL5 ST3GAL6 ST6GAL1 ST6GALNAC2 ST6GALNAC4 ST6GALNAC6 ST7 ST7L STAB1 STAG1 STAG2 STAMBP STAP2 STAR STARD10 STARD13 STARD3
STARD4 STARD5 STARD6 STARD7 STARD8 STARD9 STAT1 STAT2 STAT3 STAT4 STAT5B STAT6 STAU1 STC2 STEAP1 STEAP1B STEAP2 STEEP1 STIL STIM1 STIM2 STIMATE STIMATE-MUSTN1 STIP1 STK10
STK11 STK11IP STK16 STK17A STK17B STK24 STK25 STK3 STK32C STK33 STK35 STK36 STK38 STK4 STK40 STKLD1 STMN1 STMN3 STMP1 STN1 STOM STOML1 STOML2 STPG1 STPG3
STRADA STRADB STRAP STRIP1 STRN STRN3 STRN4 STT3A STT3B STUB1 STUM STX10 STX12 STX16 STX16-NPEPL1 STX17 STX18 STX1A STX2 STX3 STX6 STX7 STX8 STXBP1 STXBP2
STXBP4 STXBP5L STYK1 STYX STYXL1 SUB1 SUCLA2 SUDS3 SUFU SUGCT SUGP1 SUGP2 SUGT1 SULF2 SULT1A2 SULT1C2 SULT2A1 SULT6B1 SUMF1 SUMF2 SUMO1 SUMO3 SUN1 SUN2 SUN3
SUOX SUPT16H SUPT20H SUPT3H SUPT4H1 SUPT5H SUPT6H SUPT7L SUPV3L1 SURF1 SURF2 SURF4 SUSD2 SUSD6 SUV39H1 SUV39H2 SUZ12 SVBP SVIL SVIP SVOP SWI5 SWT1 SYAP1 SYBU
SYCE3 SYCP2 SYDE2 SYF2 SYMPK SYN1 SYN3 SYNCRIP SYNDIG1L SYNE1 SYNE2 SYNE4 SYNGAP1 SYNGR2 SYNJ1 SYNJ2BP SYNJ2BP-COX16 SYNM SYNRG SYP SYPL1 SYS1 SYS1-DBNDD2 SYT1 SYT14
SYT17 SYT4 SYT5 SYT7 SYT8 SYTL1 SYVN1 SZRD1 SZT2 TAB1 TAB2 TAB3 TACC1 TACC2 TACC3 TACO1 TADA1 TADA2B TAF1 TAF10 TAF11 TAF12 TAF13 TAF1A TAF1B
TAF1C TAF1D TAF2 TAF3 TAF4 TAF5 TAF5L TAF6L TAF8 TAF9 TAF9B TAFA2 TAFA4 TAFA5 TAFAZZIN TAGLN2 TALDO1 TAMALIN TAMM41 TANGO2 TANGO6 TANK TAOK1 TAOK2 TAOK3
TAP1 TAP2 TAPBP TAPBPL TARBP2 TARS1 TARS2 TAS1R1 TAS1R3 TAS2R14 TASOR TASOR2 TASP1 TATDN1 TATDN2 TATDN3 TAX1BP1 TBC1D1 TBC1D10A TBC1D10B TBC1D10C TBC1D12 TBC1D13 TBC1D14 TBC1D15
TBC1D16 TBC1D17 TBC1D19 TBC1D2 TBC1D20 TBC1D22A TBC1D22B TBC1D23 TBC1D25 TBC1D2B TBC1D31 TBC1D4 TBC1D5 TBC1D8 TBC1D8B TBC1D9 TBC1D9B TBCB TBCC TBCCD1 TBCD TBCE TBCEL TBL1X TBL1XR1
TBL2 TBL3 TBP TBPL1 TBX1 TBX10 TBX2 TBXAS1 TCAF1 TCAF2 TCAF2C TCAP TCEA1 TCEA2 TCEAL1 TCEAL4 TCEANC TCEANC2 TCERG1 TCF12 TCF19 TCF25 TCF3 TCF7 TCF7L1
TCF7L2 TCFL5 TCHP TCIRG1 TCOF1 TCP1 TCP11L1 TCP11L2 TCTA TCTN1 TCTN2 TCTN3 TDG TDP1 TDP2 TDRD10 TDRD7 TDRKH TDRP TEAD1 TEAD2 TEAD4 TECPR1 TECPR2 TECR
TEDC1 TEDC2 TEF TEFM TEKT1 TELO2 TEN1 TENM3 TENT4A TENT4B TENT5A TENT5B TENT5C TEP1 TEPSIN TERF1 TERF2 TERT TESC TESMIN TET1 TET3 TEX10 TEX14 TEX19
TEX2 TEX22 TEX261 TEX264 TEX30 TEX38 TEX55 TEX9 TF TFAM TFAP4 TFB2M TFCP2 TFDP1 TFDP2 TFE3 TFEB TFF1 TFF3 TFG TFIP11 TFPI TFPT TFR2 TFRC
TGDS TGFB1 TGFB3 TGFBI TGFBR1 TGFBR2 TGFBR3 TGIF1 TGIF2 TGIF2-RAB5IF TGM2 TGM4 TGOLN2 TGS1 THADA THAP1 THAP10 THAP11 THAP12 THAP2 THAP3 THAP4 THAP5 THAP6 THAP7
THAP8 THAP9 THBS1 THBS3 THEM4 THEM6 THOC1 THOC2 THOC3 THOC5 THOP1 THPO THRA THRAP3 THSD4 THTPA THUMPD1 THUMPD2 THUMPD3 THYN1 TIA1 TIAL1 TICAM1 TICAM2 TICRR
TIFA TIGAR TIGD1 TIGD2 TIGD4 TIGD5 TIGD6 TIGIT TIMCC TIMELESS TIMM10 TIMM10B TIMM13 TIMM22 TIMM23 TIMM23B TIMM29 TIMM44 TIMM50 TIMM8A TIMM8B TIMM9 TIMMDC1 TIMP1 TIMP3
TINAGL1 TINF2 TIPARP TIPE1 TIPE2 TIPIN TIRAP TJAP1 TJP1 TJP2 TJP3 TK1 TK2 TKFC TKT TLCD1 TLCD2 TLCD3A TLCD3B TLCD4 TLCD4-RWDD3 TLE2 TLE3 TLE4 TLE6
TLK2 TLL2 TLN1 TLNRD1 TLR3 TLR9 TLX2 TM2D1 TM2D2 TM4SF1 TM4SF5 TM7SF2 TM7SF3 TM9SF1 TM9SF2 TM9SF3 TM9SF4 TMA16 TMA7 TMBIM1 TMBIM4 TMBIM6 TMC4 TMC6 TMC7
TMC8 TMCC1 TMCC2 TMCC3 TMCO1 TMCO2 TMCO4 TMCO6 TMED10 TMED2 TMED3 TMED5 TMED7 TMED8 TMED9 TMEM101 TMEM102 TMEM106A TMEM106B TMEM106C TMEM107 TMEM115 TMEM120A TMEM120B TMEM121
TMEM123 TMEM126B TMEM127 TMEM128 TMEM129 TMEM131 TMEM132A TMEM132B TMEM134 TMEM135 TMEM138 TMEM139 TMEM140 TMEM144 TMEM147 TMEM14A TMEM14B TMEM14C TMEM150A TMEM150B TMEM160 TMEM161A TMEM161B TMEM165 TMEM167A
TMEM167B TMEM169 TMEM170A TMEM170B TMEM175 TMEM177 TMEM179 TMEM179B TMEM18 TMEM181 TMEM182 TMEM183A TMEM184A TMEM184C TMEM186 TMEM187 TMEM191B TMEM191C TMEM198 TMEM200A TMEM200B TMEM203 TMEM205 TMEM208 TMEM209
TMEM214 TMEM216 TMEM217 TMEM219 TMEM220 TMEM222 TMEM223 TMEM230 TMEM231 TMEM232 TMEM234 TMEM237 TMEM242 TMEM243 TMEM245 TMEM248 TMEM25 TMEM250 TMEM254 TMEM255B TMEM256 TMEM256-PLSCR3 TMEM258 TMEM259 TMEM260
TMEM263 TMEM266 TMEM267 TMEM268 TMEM35B TMEM37 TMEM38A TMEM39A TMEM39B TMEM41A TMEM43 TMEM44 TMEM45A TMEM45B TMEM50A TMEM50B TMEM51 TMEM52 TMEM59 TMEM60 TMEM62 TMEM63A TMEM64 TMEM65 TMEM67
TMEM68 TMEM69 TMEM70 TMEM74B TMEM79 TMEM82 TMEM86B TMEM87B TMEM9 TMEM91 TMEM94 TMEM9B TMF1 TMIGD3 TMOD3 TMPO TMPRSS6 TMPRSS9 TMSB10 TMT1A TMT1B TMTC1 TMTC2 TMTC3 TMTC4
TMUB1 TMUB2 TMX1 TMX2 TMX3 TMX4 TNFAIP1 TNFAIP2 TNFAIP3 TNFRSF10A TNFRSF10B TNFRSF10C TNFRSF10D TNFRSF11A TNFRSF14 TNFRSF19 TNFRSF1A TNFRSF21 TNFSF10 TNFSF13 TNFSF4 TNIK TNIP2 TNK2 TNKS
TNKS2 TNNI3K TNNT1 TNPO1 TNPO2 TNPO3 TNRC18 TNRC6A TNRC6B TNRC6C TNS1 TNS2 TNS3 TOB1 TOB2 TOGARAM1 TOGARAM2 TOLLIP TOM1 TOM1L1 TOM1L2 TOMM20 TOMM22 TOMM34 TOMM40
TOMM40L TOMM5 TOMM6 TOMM7 TONSL TOP1 TOP1MT TOP2A TOP2B TOP3A TOP3B TOPBP1 TOPORS TOR1A TOR1AIP1 TOR1AIP2 TOR1B TOR2A TOR3A TOR4A TOX3 TOX4 TP53 TP53BP1 TP53BP2
TP53I3 TP53INP1 TP53INP2 TP53RK TPCN1 TPCN2 TPD52L1 TPD52L2 TPGS1 TPH2 TPI1 TPK1 TPM1 TPM2 TPM3 TPM4 TPMT TPP1 TPP2 TPPP3 TPR TPRA1 TPRG1L TPRKB TPRN
TPST1 TPT1 TPX2 TRA2A TRA2B TRABD TRABD2A TRABD2B TRADD TRAF2 TRAF6 TRAF7 TRAFD1 TRAIP TRAK1 TRAK2 TRAM1 TRAM2 TRAP1 TRAPPC1 TRAPPC10 TRAPPC11 TRAPPC12 TRAPPC13 TRAPPC14
TRAPPC2 TRAPPC2B TRAPPC2L TRAPPC3 TRAPPC4 TRAPPC5 TRAPPC6A TRAPPC6B TRAPPC8 TRAPPC9 TRDMT1 TREX1 TREX2 TRGV1 TRIAP1 TRIB1 TRIB3 TRIM11 TRIM13 TRIM15 TRIM17 TRIM2 TRIM23 TRIM24 TRIM25
TRIM26 TRIM27 TRIM28 TRIM32 TRIM33 TRIM35 TRIM36 TRIM37 TRIM38 TRIM39 TRIM4 TRIM41 TRIM44 TRIM46 TRIM47 TRIM50 TRIM52 TRIM62 TRIM65 TRIM67 TRIM69 TRIM7 TRIM74 TRIM8 TRIM9
TRIO TRIOBP TRIP10 TRIP11 TRIP12 TRIP13 TRIP4 TRIR TRIT1 TRMT1 TRMT10B TRMT10C TRMT11 TRMT112 TRMT13 TRMT1L TRMT2A TRMT44 TRMT5 TRMT6 TRMT61A TRMT61B TRMU TRNAU1AP TRNP1
TRNT1 TROAP TRPC1 TRPC4AP TRPC7 TRPM3 TRPM4 TRPT1 TRPV2 TRPV3 TRUB1 TRUB2 TSACC TSC1 TSC2 TSC22D2 TSC22D3 TSC22D4 TSEN15 TSEN2 TSEN34 TSEN54 TSFM TSG101 TSGA10
TSHR TSHZ1 TSKU TSLIG1 TSLIG2 TSLIG3A TSLIG3B TSLIG3C TSN TSNARE1 TSNAX TSNAX-DISC1 TSNAXIP1 TSPAN1 TSPAN10 TSPAN12 TSPAN19 TSPAN3 TSPAN33 TSPAN4 TSPAN9 TSPOAP1 TSPYL1 TSPYL2 TSPYL4
TSR1 TSR3 TSSC4 TSSK3 TSSK6 TSTD2 TSTD3P TTBK2 TTC1 TTC12 TTC13 TTC14 TTC16 TTC17 TTC19 TTC21A TTC21B TTC23 TTC23L TTC27 TTC28 TTC3 TTC32 TTC33 TTC34
TTC38 TTC39A TTC39B TTC39C TTC4 TTC5 TTC6 TTC7A TTC8 TTC9C TTF1 TTF2 TTI1 TTI2 TTK TTL TTLL1 TTLL11 TTLL12 TTLL13 TTLL4 TTLL5 TTPAL TUBA1B TUBA1C
TUBA4A TUBB TUBB2A TUBB2B TUBB3 TUBB4B TUBD1 TUBE1 TUBG2 TUBGCP3 TUBGCP4 TUBGCP6 TUFM TUFT1 TULP3 TULP4 TUSC2 TUT1 TUT4 TUT7 TVP23B TVP23C TWF1 TWF2 TWNK
TXLNA TXN TXN2 TXNDC11 TXNDC12 TXNDC15 TXNDC16 TXNDC17 TXNDC5 TXNDC9 TXNIP TXNL1 TXNL4A TXNRD1 TXNRD2 TYK2 TYMP TYMS TYRO3 TYSND1 TYW1 TYW1B TYW3 TYW5 TZMP1
U2AF1 U2AF1L4 U2AF2 U2SURP UAP1 UAP1L1 UBA1 UBA2 UBA3 UBA52 UBA6 UBA7 UBAC1 UBAC2 UBALD1 UBALD2 UBAP1L UBAP2 UBAP2L UBASH3B UBB UBC UBE2A UBE2B UBE2C
UBE2D1 UBE2D2 UBE2D3 UBE2D4 UBE2E1 UBE2E3 UBE2F UBE2F-SCLY UBE2G1 UBE2G2 UBE2H UBE2I UBE2J2 UBE2L3 UBE2L6 UBE2M UBE2N UBE2O UBE2Q1 UBE2Q2P16 UBE2R2 UBE2T UBE2V1 UBE2V2 UBE2W
UBE2Z UBE3B UBE3C UBE3D UBE4A UBE4B UBFD1 UBIAD1 UBL3 UBL5 UBL7 UBN1 UBN2 UBP1 UBQLN1 UBQLN2 UBQLN4 UBR1 UBR2 UBR3 UBR4 UBR5 UBR7 UBTD1 UBTF
UBXN1 UBXN10 UBXN11 UBXN2A UBXN2B UBXN6 UBXN8 UCHL3 UCHL5 UCK1 UCKL1 UCN2 UCP2 UEVLD UFD1 UFSP1 UFSP2 UGCG UGDH UGGT1 UGGT2 UGP2 UGT2A3 UGT2B10 UGT2B4
UHMK1 UHRF1 UHRF2 UIMC1 ULK1 ULK3 ULK4 UMAD1 UMPS UNC119 UNC119B UNC13A UNC13B UNC45A UNC50 UNC79 UNC80 UNC93B1 UNG UNK UNKL UPB1 UPF1 UPF2 UPF3A
UPF3B UPK2 UPK3BL1 UPP1 UPP2 UPRT UQCC1 UQCC2 UQCC3 UQCC4 UQCC5 UQCC6 UQCR10 UQCRC1 UQCRC2 UQCRH UQCRQ URB1 URB2 URGCP URI1 URM1 UROD UROS USE1
USF1 USF2 USH1G USHBP1 USO1 USP10 USP11 USP12 USP13 USP14 USP15 USP16 USP19 USP2 USP20 USP22 USP24 USP25 USP27X USP28 USP3 USP30 USP31 USP32 USP33
USP34 USP36 USP37 USP38 USP39 USP4 USP40 USP42 USP43 USP44 USP45 USP47 USP48 USP49 USP5 USP53 USP54 USP6NL USP7 USP8 USP9X USPL1 UTP14A UTP15 UTP20
UTP23 UTP25 UTP3 UTP4 UTP6 UTRN UTS2B UVRAG UVSSA UXT VAC14 VAMP1 VAMP2 VAMP3 VAMP4 VAPA VAPB VARS1 VARS2 VASN VASP VAT1 VAV2 VAV3 VAX2
VBP1 VCF1 VCF2 VCL VCP VCPIP1 VCPKMT VDAC1 VDAC2 VDAC3 VEGFA VEGFB VEGFD VEPH1 VEZT VGF VGLL4 VHL VIL1 VILL VIPAS39 VIRMA VKORC1 VKORC1L1 VMA12
VMA22 VMAC VMP1 VNN3P VPS11 VPS13B VPS13C VPS13D VPS16 VPS18 VPS25 VPS26B VPS26C VPS28 VPS29 VPS33A VPS33B VPS35 VPS36 VPS37A VPS37B VPS37C VPS37D VPS39 VPS41
VPS45 VPS4A VPS4B VPS50 VPS51 VPS52 VPS53 VPS72 VPS8 VPS9D1 VRK1 VRK2 VRK3 VRTN VSIG10 VSNL1 VSTM2A VTA1 VTI1B VTN VWA1 VWA2 VWA5A VWA5B2 VWA7
VWA8 VWC2L WAC WARS1 WASF1 WASF2 WASF3 WASHC2A WASHC2C WASHC4 WASHC5 WASL WBP11 WBP2 WDCP WDFY1 WDFY2 WDFY3 WDHD1 WDPCP WDR1 WDR11 WDR12 WDR13 WDR18
WDR20 WDR24 WDR25 WDR26 WDR27 WDR3 WDR31 WDR33 WDR35 WDR36 WDR37 WDR38 WDR4 WDR43 WDR44 WDR45 WDR45B WDR46 WDR47 WDR48 WDR53 WDR54 WDR55 WDR59 WDR5B
WDR6 WDR62 WDR7 WDR70 WDR73 WDR74 WDR75 WDR76 WDR77 WDR81 WDR82 WDR83 WDR83OS WDR87 WDR89 WDR90 WDR91 WDR93 WDSUB1 WDTC1 WEE1 WFDC3 WFIKKN1 WFS1 WHAMM
WHR1 WHRN WIPF2 WIPI1 WIPI2 WIZ WNK1 WNK4 WNT10A WNT2B WNT3 WNT5B WNT9B WRAP53 WRAP73 WRN WRNIP1 WSB1 WSB2 WTAP WTIP WWC1 WWC2 WWOX WWP1
WWP2 XAB2 XKR9 XPA XPC XPNPEP1 XPNPEP3 XPO1 XPO4 XPO5 XPO6 XPO7 XRCC1 XRCC2 XRCC3 XRCC4 XRCC5 XRCC6 XRN1 XRN2 XRRA1 XTBD1 XXYLT1 XYLB YAF2
YAP1 YARS1 YBEY YBX1 YBX3 YDJC YEATS2 YEATS4 YES1 YIF1A YIF1B YIPF1 YIPF2 YIPF3 YIPF4 YIPF5 YIPF6 YJU2B YKT6 YME1L1 YOD1 YPEL1 YPEL2 YPEL3 YPEL5
YRDC YTHDC1 YTHDC2 YTHDF1 YTHDF2 YTHDF3 YWHAB YWHAE YWHAG YWHAH YWHAQ YWHAZ ZAP70 ZAR1L ZBBX ZBED11 ZBED3 ZBED4 ZBED5 ZBED6 ZBED8 ZBED8L ZBTB1 ZBTB10 ZBTB11
ZBTB17 ZBTB18 ZBTB2 ZBTB20 ZBTB21 ZBTB22 ZBTB24 ZBTB25 ZBTB26 ZBTB33 ZBTB34 ZBTB35 ZBTB37 ZBTB38 ZBTB4 ZBTB40 ZBTB41 ZBTB42 ZBTB43 ZBTB45 ZBTB48 ZBTB49 ZBTB5 ZBTB6 ZBTB7B
ZBTB7C ZBTB8A ZBTB8B ZBTB9 ZC2HC1A ZC2HC1C ZC3H10 ZC3H11A ZC3H12A ZC3H12D ZC3H13 ZC3H14 ZC3H15 ZC3H18 ZC3H3 ZC3H4 ZC3H6 ZC3H7A ZC3H7B ZC3H8 ZC3HAV1 ZC3HC1 ZC4H2 ZCCHC10 ZCCHC14
ZCCHC17 ZCCHC18 ZCCHC2 ZCCHC4 ZCCHC7 ZCCHC8 ZCCHC9 ZCWPW1 ZCWPW2 ZDHHC1 ZDHHC11 ZDHHC12 ZDHHC14 ZDHHC16 ZDHHC17 ZDHHC18 ZDHHC2 ZDHHC20 ZDHHC21 ZDHHC23 ZDHHC24 ZDHHC3 ZDHHC4 ZDHHC7 ZDHHC8
ZDHHC9 ZEB1 ZER1 ZFAND1 ZFAND2A ZFAND2B ZFAND3 ZFAND4 ZFAND5 ZFAT ZFC3H1 ZFHX2 ZFP1 ZFP14 ZFP30 ZFP36 ZFP36L1 ZFP36L2 ZFP37 ZFP62 ZFP69 ZFP69B ZFP90 ZFP91 ZFP91-CNTF
ZFPL1 ZFPM1 ZFR ZFR2 ZFTA ZFTRAF1 ZFX ZFY ZFYVE1 ZFYVE21 ZFYVE26 ZFYVE27 ZFYVE28 ZFYVE9 ZG16B ZGPAT ZGRF1 ZHX1 ZHX1-C8orf76 ZHX2 ZHX3 ZIK1 ZKSCAN1 ZKSCAN2 ZKSCAN3
ZKSCAN4 ZKSCAN5 ZKSCAN7 ZKSCAN8 ZMAT1 ZMAT2 ZMAT3 ZMAT5 ZMIZ1 ZMIZ2 ZMPSTE24 ZMYM2 ZMYM3 ZMYM5 ZMYM6 ZMYND11 ZMYND12 ZMYND19 ZMYND8 ZNF10 ZNF100 ZNF106 ZNF107 ZNF112 ZNF114
ZNF117 ZNF12 ZNF121 ZNF134 ZNF136 ZNF138 ZNF140 ZNF142 ZNF143 ZNF146 ZNF148 ZNF155 ZNF16 ZNF160 ZNF165 ZNF169 ZNF17 ZNF175 ZNF180 ZNF181 ZNF182 ZNF184 ZNF189 ZNF19 ZNF195
ZNF197 ZNF2 ZNF20 ZNF200 ZNF202 ZNF205 ZNF211 ZNF212 ZNF213 ZNF214 ZNF217 ZNF219 ZNF221 ZNF222 ZNF223 ZNF225 ZNF226 ZNF227 ZNF23 ZNF230 ZNF232 ZNF233 ZNF234 ZNF235 ZNF24
ZNF248 ZNF25 ZNF250 ZNF251 ZNF253 ZNF256 ZNF26 ZNF263 ZNF264 ZNF266 ZNF267 ZNF268 ZNF273 ZNF274 ZNF275 ZNF276 ZNF277 ZNF28 ZNF280A ZNF280C ZNF280D ZNF282 ZNF283 ZNF284 ZNF285
ZNF286A ZNF292 ZNF296 ZNF3 ZNF30 ZNF300 ZNF304 ZNF317 ZNF318 ZNF319 ZNF320 ZNF321P ZNF324 ZNF324B ZNF326 ZNF329 ZNF331 ZNF333 ZNF335 ZNF337 ZNF33A ZNF34 ZNF343 ZNF345 ZNF346
ZNF347 ZNF350 ZNF354A ZNF354B ZNF362 ZNF367 ZNF37A ZNF382 ZNF383 ZNF384 ZNF391 ZNF394 ZNF395 ZNF396 ZNF397 ZNF398 ZNF404 ZNF408 ZNF41 ZNF410 ZNF414 ZNF417 ZNF419 ZNF420 ZNF425
ZNF426 ZNF43 ZNF430 ZNF431 ZNF432 ZNF433 ZNF436 ZNF439 ZNF44 ZNF440 ZNF441 ZNF442 ZNF443 ZNF444 ZNF449 ZNF45 ZNF451 ZNF460 ZNF461 ZNF468 ZNF473 ZNF48 ZNF480 ZNF484 ZNF490
ZNF491 ZNF493 ZNF496 ZNF497 ZNF500 ZNF501 ZNF507 ZNF510 ZNF511 ZNF512 ZNF513 ZNF514 ZNF517 ZNF518A ZNF519 ZNF521 ZNF524 ZNF525 ZNF526 ZNF527 ZNF528 ZNF529 ZNF530 ZNF540 ZNF543
ZNF544 ZNF546 ZNF547 ZNF548 ZNF549 ZNF550 ZNF551 ZNF554 ZNF555 ZNF556 ZNF557 ZNF561 ZNF562 ZNF563 ZNF564 ZNF565 ZNF566 ZNF567 ZNF568 ZNF569 ZNF57 ZNF570 ZNF571 ZNF572 ZNF573
ZNF576 ZNF579 ZNF580 ZNF581 ZNF582 ZNF583 ZNF584 ZNF585A ZNF585B ZNF587 ZNF587B ZNF589 ZNF593 ZNF594 ZNF596 ZNF598 ZNF599 ZNF600 ZNF605 ZNF606 ZNF609 ZNF610 ZNF611 ZNF613 ZNF614
ZNF615 ZNF616 ZNF619 ZNF620 ZNF621 ZNF622 ZNF623 ZNF625 ZNF625-ZNF20 ZNF626 ZNF627 ZNF629 ZNF638 ZNF639 ZNF644 ZNF646 ZNF649 ZNF652 ZNF653 ZNF654 ZNF655 ZNF658 ZNF66 ZNF664 ZNF668
ZNF669 ZNF670 ZNF670-ZNF695 ZNF672 ZNF674 ZNF675 ZNF680 ZNF682 ZNF684 ZNF687 ZNF688 ZNF689 ZNF69 ZNF691 ZNF692 ZNF695 ZNF696 ZNF697 ZNF7 ZNF701 ZNF703 ZNF704 ZNF706 ZNF707 ZNF708
ZNF709 ZNF71 ZNF710 ZNF714 ZNF721 ZNF724 ZNF737 ZNF738 ZNF740 ZNF746 ZNF747 ZNF749 ZNF75D ZNF76 ZNF761 ZNF763 ZNF764 ZNF765 ZNF766 ZNF768 ZNF77 ZNF770 ZNF771 ZNF773 ZNF775
ZNF776 ZNF778 ZNF780A ZNF780B ZNF781 ZNF782 ZNF783 ZNF784 ZNF785 ZNF786 ZNF787 ZNF789 ZNF79 ZNF790 ZNF791 ZNF792 ZNF799 ZNF8 ZNF800 ZNF805 ZNF808 ZNF81 ZNF813 ZNF816 ZNF821
ZNF823 ZNF827 ZNF829 ZNF830 ZNF837 ZNF839 ZNF84 ZNF841 ZNF844 ZNF845 ZNF846 ZNF85 ZNF850 ZNF852 ZNF853 ZNF860 ZNF862 ZNF875 ZNF878 ZNF879 ZNF888 ZNF891 ZNF91 ZNF92 ZNF93
ZNFX1 ZNG1A ZNG1B ZNG1C ZNG1E ZNG1F ZNHIT1 ZNHIT2 ZNHIT3 ZNHIT6 ZNRD2 ZNRF1 ZNRF2 ZNRF3 ZPR1 ZRANB2 ZRANB3 ZRSR2 ZSCAN12 ZSCAN16 ZSCAN2 ZSCAN20 ZSCAN21 ZSCAN22 ZSCAN23
ZSCAN25 ZSCAN26 ZSCAN29 ZSCAN30 ZSCAN31 ZSCAN5A ZSCAN9 ZSWIM1 ZSWIM3 ZSWIM4 ZSWIM6 ZSWIM7 ZSWIM8 ZSWIM9 ZUP1 ZW10 ZWILCH ZWINT ZYG11A ZZEF1 ZZZ3
